# Retinal ganglion cells

Organism: Mus musculus
Source: PanglaoDB
Organ: Brain
Germ layer: Ectoderm

Canonical markers (5):
Isl1, Pou4f1, Pou4f2, Rbpms, Slc17a6

Other markers (64):
Ccdc184, Nefm, Six6, Bbc3, Fgf12, Dpp10, Efna3, Scaper, Ggt7, Chrna6, Pou6f2, Atf6b, Hpca, Ablim3, Cpne4, Gphn, Klhdc8a, Shd, Zfp580, Akap7, Csdc2, Slc29a4, Cdk14, Nell1, Irx5,
Dctn1, Chrnb3, Evc2, Dner, Them4, Dtx1, Syt16, Sncg, Mab21l2, Tmem163, Ttll1, Iglon5, Narf, Fxyd7, Nhlh2, Mtus2, Srrm3, Rbpms2, Cpne5, Prkca, Cacnb3, Barhl2, Snx16, Tox2, Galnt9,
Lhfpl5, Kctd8, Ngf, Rtn2, Btbd10, Nkain3, Fbxo44, Stoml1, Galntl6, Ydjc, Galnt14, Grip1, Irx6, Smim18
